Organism: Mus musculus
Source: miEAA, MNDR mature

microRNAs (1):
- mmu-miR-206-3p

microRNA set: Corneal Injuries
